Set: Regulation of Mitotic Metaphase/Anaphase Transition (GO:0030071)
Species: Homo sapiens
Database: Enrichr library GO Biological Process 2026
Set type: genes annotated to a Gene Ontology biological process
Resource: http://www.geneontology.org/

Genes (52):
ACTB, ACTL6A, ACTL6B, ANAPC11, ANAPC15, ANAPC5, ANAPC7, ARID1A, ARID1B, ARID2, BCL7A, BCL7B, BCL7C, BRD7, CCNB1, CDC16, CDC20, CDC23, CDC6, CDK5RAP2, CENPE, CUL3, DLGAP5, DPF1, DPF2,
DPF3, DUSP1, ESPL1, FBXO5, HECW2, KNL1, LCMT1, MAP3K20, NEK6, NSMCE2, PBRM1, PHF10, PLK1, PRP4K, RB1, RIOK2, SMARCA2, SMARCA4, SMARCB1, SMARCC1, SMARCC2, SMARCD1, SMARCD2, SMARCD3, SMARCE1,
UBE2C, USP44
